Organism: Homo sapiens
Source: MSigDB 2026.2.Hs, BioCarta pathways

Members (20):
PAK1 PTK2B MAP2K1 SYK B2M KLRC4 VAV1 KLRC1 PIK3CA IL18 KLRD1 PTPN6 KLRC2 RAC1 MAPK3 HLA-A ITGB1 LAT PIK3R1 KLRC3

Gene set: BIOCARTA_NKCELLS_PATHWAY
Ras-Independent pathway in NK cell-mediated cytotoxicity. NK (natural killer) cells are lymphocytes distinct from B and T cells that induce perforin-mediated lysis of tumor cells and virus-infected cells. NK cell-mediated cytotoxicity is activated by glycoproteins on the cell surface (activating receptors) and inhibited by MHC-1 with self-peptide bound. The MHC-1 inhibitory signal through Ig-family or lectin receptors prevents NK cells from killing normal cells. Abnormal MHC-1 expression in infected or tumor cells results in the release of perforin, the lysis of the abnormal cell and the release of cytokines that stimulate the immune response. MAP kinase inhibitors but not ras inhibitors are able to block NK cell cytotoxicity, indicating that the pathway can function by a ras-independent manner that involves the MAP kinase pathway. This pathway includes phosphoinositide-3-kinase (PI3K) as a key component, followed by Rac1 and the exchange factor Vav. The tyrosine kinase SYK and LAT may provide an additional pathway for activation of MAP kinases leading to NK cell activation, and also Pyk-2 activation by integrins. The protein tyrosine phosphatase SHP-1 appears to mediate the cytotoxicity inhibitory signal that blocks lysis of normal cells. The balance of these positive and negative signaling pathways regulates the role of NK cells in the immune response.
